ZNF490 (zinc finger protein 490)
Homo sapiens, ChEA3, Enrichr query co-occurrence library

Content: the 300 genes that most often appear with the factor in gene lists submitted for enrichment analysis

Co-occurring genes (298):
TNRC6B, SRCAP, KAT2B, ARID1B, EP300, ANKRD11, JUP, TCF7L2, PHF21A, TBL1XR1, HHAT, ADNP, KMT2E, BCL11A, KMT2C, ASH1L, CHD2, SRRM2, MBD5, RFX7, TRIO, CREBBP, KDM5B, MED13L, MDM2,
PTPRM, RNF146, GABRB3, SMARCA4, PPM1D, FOXP1, NUAK1, SETD5, MYH10, KDM4B, COBL, BTRC, KDM6B, POGZ, ANK2, TCF7L1, DYRK1A, RNF38, SPAST, PTEN, SYNGAP1, TP53INP1, AXL, DNMT3A, ZBTB18,
NCKAP1, CSNK1E, NCOA3, ATP1B1, DIP2A, KMT5B, RNASE12, CHD8, NCOA6, ABR, CHD3, STAM, DPYSL2, TSPAN4, MYO9B, SARM1, FBH1, EGR1, SMAD3, SRPK2, GIGYF1, SMURF1, ILF2, DOCK5, ACHE,
ARHGAP5, JPH3, GRIN2B, ATP1A1, NFIB, SMARCC2, SCN2A, MELTF, SUFU, IRF2BPL, FGFR1, LCOR, WDFY3, MYT1L, KLC1, DDR2, CHEK2, KLHL24, SMAD4, CTDSP2, NINL, CTNNB1, RANBP17, SCARA3, LRIG1,
KAT6B, FBXO11, CACNA2D3, INTS6, PBX1, TRAF3, BRSK2, SPAG9, GRIA2, CCSER1, SSR2, NR3C2, PTK7, TAF4, POLR1B, PHF2, ERBIN, CUL3, SUCLG2, PDPK1, IL17RA, ARID5B, NRXN1, TBR1, CHD1,
TXNIP, ZNF791, NFIA, PCOLCE, SRGAP3, DDIT4, HDAC9, RIMS1, DOT1L, PRKDC, ZFAND5, TP53, CREBRF, FGFR3, HOOK2, PKN1, CACNA1D, P2RX5, BRWD1, AGO1, QRICH1, DSCAM, STXBP1, NFIX, GNPDA1,
MYC, VAV3, AURKB, SYT1, KIAA0513, CTCF, EPHA4, PXDN, NCOR1, ZNF451, CHD6, SPARCL1, MLH1, PRKCE, ZNF557, PCMTD1, ETFB, JADE2, GSK3B, KAT6A, ITGA5, PLA1A, JUNB, CADPS2, NSD1,
WAC, GLUL, APH1A, CDC23, ZNF91, DPP3, PIGU, KDM3A, FOXO3, ZNF33A, GDF15, KLHL14, CFLAR, KCNQ2, TTK, KRT34, BRCA1, PRPF39, ITM2C, PGPEP1, YPEL2, PIK3R1, THBS1, MTCL1, ZNF559,
BAZ2A, BAZ2B, CUX1, SLC6A1, FEM1C, ZNF264, SRC, EP400, BTG2, BHLHE40, BTG1, HBP1, PHLDA1, EPHB2, IGF1R, RERE, ZFHX3, MAPT, ST3GAL1, ZNF627, MEF2A, DVL3, ZNF564, ADCY9, NEDD4L,
ZNF493, ECE1, BMPR2, AHDC1, FBXL20, ID2, DIP2C, GSE1, NFAT5, SRGAP1, AGAP2, GRN, CCNB1, TFAP2C, DYRK1B, PRKCSH, AKAP9, NAV2, PITRM1, PRKCA, ZNF43, TMEM39B, CYFIP2, FOS, NDRG1,
CBFA2T2, GIMAP8, INSR, SIPA1L2, CDC42BPB, OSER1, NEURL1, ATOSA, VSIG2, C1D, TMPO, GRB2, PTPRS, SLC38A1, IFI6, MGAT4A, FMO4, ID3, PIK3R2, POPDC1, FOXN3, KCNMA1, BCL6, SMIM29, TRIM2,
MXD4, RFC2, GABARAPL1, PGM2L1, CBL, TFDP2, CPEB4, GDPD1, DUSP12, JARID2, FAM168B, COLEC11, PRNP, CDK19, RFC4, ABL2, ZC3H6, HECA, YPEL3, NKIRAS2, SMARCA2, MERTK, RAB2A
